PMC9170563-12885 2022 9665 MOESM3 ESM.docx-0-Candidata Target Genes Of CEBPB 5 CEBPB
Homo sapiens, Enrichr library Rummagene transcription factors

Study: PMC9170563
Set type: gene sets mined from supplementary tables of open-access papers
Resource: https://rummagene.com/

Genes (196):
ABCC5, ACHE, ACY1, ADH4, AGBL5, AKNA, AMBP, ANKRD34C, ANP32E, AOPEP, APOB, AREL1, ARID3A, ATCAY, ATOSB, ATP13A3, AZGP1, BAD, BCL2L10, BHLHE41, BTN2A1, BTN2A2, BTN2A3P, C1QTNF1, CAMTA2,
CARNS1, CBR1, CCDC22, CCL1, CCT7, CD79B, CDH16, CEBPB, CEMIP2, CES1, CES1P1, CHRM3, CKAP2L, CLEC12B, CLPS, CNOT9, CNPY2, COL7A1, COX14, CREB5, CTDNEP1, CXCR1, DBNL, DGKZ, DLD,
DNAJC28, DPEP2, DSPP, DUSP18, ECEL1, EIF2AK3, ELP4, ENTPD7, ETV6, F2, FAM120A, FAM174C, FANCA, FBXO24, FEN1, FLYWCH1, FOXJ1, FYB1, FYRD1, GADD45G, GAS7, GCKR, GGA1, GNAT2, GPBAR1,
GPRC5C, GRN, GUCY2C, H3C13, H3C14, H3C15, HDHD3, HMGB1, HNRNPUL2, HSPB8, IFT172, IGSF9, IL27RA, INSRR, INSYN1, ISG20, ITPRIP, KANK3, KDM1B, KLHL12, LARP4B, LTA4H, LZIC, MANBAL, MAP7D3,
MCAM, MED8, MEX3B, MLEC, MMP28, MRC1, MRPS10, MTHFD1L, MXI1, MYO1E, NASP, NDRG4, NECTIN4, NF1, NISCH, NOL7, NPY, NUAK1, OGFOD2, OR51B2, OS9, P2RY14, PCID2, PDHX, PEX2,
PHGDH, PIGX, PITPNM1, PLEKHH1, POLD4, PPA1, PPP1R13B, PRKD3, PRR15L, PTCD1, RAB1A, RAB8B, RAVER1, RCC2, RELL1, RHOT1, RNF40, RPL3L, RUVBL2, SDC1, SELL, SERPINA12, SET, SETSIP, SGSH,
SIGLEC1, SIGLEC24P, SIGLECL1, SLC12A6, SLC25A24, SLC34A2, SLC4A9, SMARCAD1, SNAPC5, SNX20, SPATA7, SRF, SSH2, STAT4, STX11, TAF15, TATDN2, TDRD7, TEX44, TFE3, TGM5, TIMM22, TMCO6, TMEM52B, TNFAIP3,
TNIP2, TP53BP2, TREH, TRIM46, TRPV2, TTC36, TUBA1B, UBE2N, UBE2NL, UGT1A1, UNK, USP21, VMP1, VWA3A, WDR41, XBP1, ZAP70, ZFP1, ZMYND8, ZNF384, ZNRF2
